AMP transport
Arabidopsis thaliana, Gene Ontology annotations

The directed movement of AMP, adenosine monophosphate, into, out of or within a cell, or between cells, by means of some agent such as a transporter or pore.

Identifier: GO:0080121
Synonyms: adenosine monophosphate transport
Parent terms: is a purine ribonucleotide transport; is a adenine nucleotide transport
Aspect: biological process
Evidence codes: IDA direct assay

Genes annotated directly (4):
- APC2: acts upstream of or within, IDA PMID:26140942
- ADNT1 (adenine nucleotide transporter 1): acts upstream of or within, IDA PMID:18923018
- APC3 (Mitochondrial substrate carrier family protein): acts upstream of or within, IDA PMID:26140942
- APC1 (Mitochondrial substrate carrier family protein): acts upstream of or within, IDA PMID:26140942
